Blastoma
Homo sapiens, Enrichr library DisGeNET

Set type: genes associated with a disease
Resource: https://www.disgenet.org

Genes (15):
- VIP (vasoactive intestinal peptide)
- CTNNB1 (catenin beta 1)
- ADRA1A (adrenoceptor alpha 1A)
- SSTR4 (somatostatin receptor 4)
- CXCR6 (C-X-C motif chemokine receptor 6)
- ACKR3 (atypical chemokine receptor 3)
- EDNRA (endothelin receptor type A)
- EZR (ezrin)
- BRS3 (bombesin receptor subtype 3)
- TP53 (tumor protein p53)
- LPAR2 (lysophosphatidic acid receptor 2)
- GPR42 (G protein-coupled receptor 42)
- DICER1 (dicer 1, ribonuclease III)
- ADRA2B (adrenoceptor alpha 2B)
- ASCL1 (achaete-scute family bHLH transcription factor 1)
